intracellular glucose homeostasis
Danio rerio, Gene Ontology annotations

A homeostatic process involved in the maintenance of a steady state level of glucose within a cell.

Identifier: GO:0001678
Synonyms: cell glucose homeostasis; cellular glucose homeostasis
Parent terms: is a glucose homeostasis; is a intracellular chemical homeostasis
Child terms with annotated genes: cellular response to glucose stimulus (6)
Aspect: biological process
Evidence codes: IBA biological aspect of ancestor; IEA electronic annotation

Genes annotated directly (4):
- gcga (glucagon a): involved in, IBA
- gcgb (glucagon b): involved in, IBA
- gck (glucokinase (hexokinase 4)): involved in, IEA; IBA
- hkdc1 (hexokinase domain containing 1): involved in, IEA; IBA

Further genes annotated to more specific terms (6):
abcc8 cyp7a1 ptprn2 ptprna ptprnb slc39a14
